Organism: Dictyostelium discoideum
Source: Gene Ontology annotations
Aspect: molecular function
Evidence codes: IEA electronic annotation

Genes annotated directly (3):
- ugt2 (hypothetical protein): enables, IEA
- ugt3 (hypothetical protein): enables, IEA
- ugt52 (FYVE-type zinc finger-containing protein): enables, IEA

Further genes annotated to more specific terms (28):
agtA, dcsA, DDB_G0268184, DDB_G0270282, dgtA, ggtA, glcS, gnt1, gnt10, gnt11, gnt12, gnt13, gnt14, gnt15, gnt2, gnt3, gnt4, gnt5, gnt6, gnt7, gnt8, gnt9, pgtA, pigA, pigC,
spyA, tpsA, tpsB

GO term: UDP-glycosyltransferase activity
Catalysis of the transfer of a glycosyl group from a UDP-sugar to a small hydrophobic molecule.
Identifier: GO:0008194
Parent terms: is a glycosyltransferase activity
Child terms with annotated genes: acetylglucosaminyltransferase activity (11); acetylgalactosaminyltransferase activity (1); glucuronosyltransferase activity (4); UDP-galactosyltransferase activity (2); UDP-glucosyltransferase activity (10); UDP-xylosyltransferase activity (3)
